FoxR iModulon
Pseudomonas aeruginosa PAO1, iModulonDB, dataset precise364

Function: Iron chelator
Category: Metal Homeostasis
Method: independent component analysis of an RNA expression compendium
Expression variance explained: 1.01%

Member genes:
- PA0149: ECF subfamily sigma-70 factor [Transcription]
- PA0471: transmembrane sensor [Inorganic ion transport and metabolism]
- PA0472: RNA polymerase sigma factor [Transcription]
- hemO (PA0672): heme oxygenase [Inorganic ion transport and metabolism]
- PA0800: hypothetical protein
- PA0801: hypothetical protein [Function unknown]
- PA0802: hypothetical protein [Function unknown]
- PA0929: two-component response regulator [Transcription]
- PA0930: two-component sensor [Signal transduction mechanisms]
- PA1300: ECF subfamily sigma-70 factor [Transcription]
- PA1301: transmembrane sensor [Inorganic ion transport and metabolism]
- PA1363: ECF subfamily sigma-70 factor [Transcription]
- PA1364: transmembrane sensor [Inorganic ion transport and metabolism]
- femR (PA1911): sigma factor regulator FemR [Inorganic ion transport and metabolism]
- femI (PA1912): ECF sigma factor FemI [Transcription]
- mexZ (PA2020): transcriptional regulator [Transcription]
- fpvI (PA2387): RNA polymerase sigma factor [Transcription]
- fpvA (PA2398): ferripyoverdine receptor [Cell wall/membrane/envelope biogenesis]
- pvdS (PA2426): extracytoplasmic-function sigma-70 factor [Transcription]
- foxA (PA2466): ferrioxamine receptor FoxA [Inorganic ion transport and metabolism]
- foxR (PA2467): anti-sigma factor FoxR [Inorganic ion transport and metabolism]
- foxI (PA2468): ECF sigma factor FoxI [Transcription]
- pfeR (PA2686): two-component response regulator PfeR [Signal transduction mechanisms]
- pfeS (PA2687): two-component sensor histidine kinase PfeS [Signal transduction mechanisms]
- PA3268: TonB-dependent receptor [Inorganic ion transport and metabolism]
- PA3410: ECF subfamily sigma-70 factor [Transcription]
- PA3530: hypothetical protein [Inorganic ion transport and metabolism]
- bfrB (PA3531): bacterioferritin [Inorganic ion transport and metabolism]
- PA3532: hypothetical protein [Carbohydrate transport and metabolism]
- PA3768: metallo-oxidoreductase [Secondary metabolites biosynthesis, transport, and catabolism]
- PA3899: RNA polymerase sigma factor [Transcription]
- PA3900: transmembrane sensor [Inorganic ion transport and metabolism]
- PA4090: hypothetical protein [Function unknown]
- pchR (PA4227): transcriptional regulator PchR [Transcription]
- PA4357: hypothetical protein [Transcription]
- PA4358: ferrous iron transporter B [Inorganic ion transport and metabolism]
- PA4359: ferrous iron transporter A [Inorganic ion transport and metabolism]
- icmP (PA4370): insulin-cleaving metalloproteinase outer membrane protein [Inorganic ion transport and metabolism]
- PA4371: hypothetical protein [Energy production and conversion]
- PA4372: hypothetical protein [Function unknown]
- PA4373: hypothetical protein [Function unknown]
- PA4513: oxidoreductase [Inorganic ion transport and metabolism]
- PA4514: iron transport outer membrane receptor [Inorganic ion transport and metabolism]
- PA4515: hydroxylase [Function unknown]
- PA4516: hypothetical protein [Function unknown]
- PA4675: TonB-dependent receptor [Coenzyme transport and metabolism]
- hitA (PA4687): ferric iron-binding periplasmic protein HitA [Inorganic ion transport and metabolism]
- hitB (PA4688): iron (III)-transporter permease HitB [Inorganic ion transport and metabolism]
- PA4709: hemin degrading factor [Inorganic ion transport and metabolism]
- PA4895: transmembrane sensor [Inorganic ion transport and metabolism]
- PA4896: RNA polymerase sigma factor [Transcription]
- PA5217: iron ABC transporter substrate-binding protein [Inorganic ion transport and metabolism]
- tonB1 (PA5531): transporter TonB [Intracellular trafficking, secretion, and vesicular transport]
